# PHEOCHROMOCYTOMA CELL LINE

Organism: Homo sapiens
Source: Enrichr library TISSUES Curated 2025
Set type: genes or proteins expressed in a tissue or cell type
Resource: https://tissues.jensenlab.org/Search

Genes (34):
CALCA, BACE2, SLC18A1, MRPL51, ERGIC2, PSME3IP1, CPAMD8, GTF3C6, LMBRD1, CYP20A1, VPS35, CALCB, TATDN1, JKAMP, RTF2, MAP1LC3B, AK3, DCTPP1, ITFG1, MRPL16, LRMDA, TIMM10B, SOSTDC1, EIF2A, DDC,
NDUFA13, ACTR6, RAB31, GCH1, CHMP4B, MS4A6A, BCL2L13, ADM, HDAC8
